Bacterial Glutamate-1-semialdehyde aminomutase (Bact hemL)
Therapeutic Target Database, literature-reported target

Gene: Bact hemL
Synonyms: Glutamate-1-semialdehyde aminotransferase; Glutamate-1-semialdehyde 2,1-aminomutase; GSA-AT; GSA
Class: Intramolecular transferases
Function: Catalyses the formation of this key precursor of tetrapyrroles.

Drugs by highest clinical status
Investigative: Gabaculine (inhibitor); Diaminopropyl sulfate (inhibitor)
